# SETDB1 (SET domain bifurcated histone lysine methyltransferase 1)

Organism: Homo sapiens
Source: ChEA3 tissue library, brain
Content: genes co-expressed with the factor in samples of this tissue

Co-expressed genes (300):
EEF1G, CTNND1, WDR6, ZNF532, TUBB, DCHS1, PTPRS, MAGED4, UBA1, MAGED2, TRIM28, NONO, CTNNB1, AC121251.1, MAGED4B, DLG5, TRAV2, EIF4G2, FOXO3B, FNBP1L, MIB1, AGRN, IGSF3, CPXM1, RFPL4AP6,
RP11-927P21.4, IGF1R, EFNA2, DDX17, KDM5B, CPSF1, TNKS2, VANGL2, EIF4B, RAF1, RGMB, TUBA1A, RNF152P1, GOLGA2P7, RDH16, RP11-206L10.2, CACNA1H, CPNE1, WSB1, NYNRIN, PARP6, USP22, AC007326.12, TAS2R42, GPC2,
PTK7, TUT4, CUL7, POGZ, ZKSCAN8, NCKAP5L, ADAMTS10, DPYSL3, LLGL1, FBN3, ST8SIA2, VN1R51P, ZNF445, TP53BP1, KDM3B, PRDX2P1, RPS3A, WASH5P, DCAF7, CEMIP2, TNKS, FAT1, UBR4, TAF7, HMGCS1,
FADS2, H1-0, LDB1, ARHGAP8, HNRNPL, XKR5, IFT140, SPMIP7, ERGIC3, CCNL2, CEP170, KIF21B, RPS11, DDX39B, RP11-385J1.3, PTPRF, MICAL1, OGT, WDR90, CRMP1, SF3B3, KIAA1549, ACLY, CELSR3, ROBO1,
PTOV1, RPL3, CD46, ERBB2, ARID1A, XPR1, GREB1L, ATAT1, SLC34A3, RUNX1T1, TUBB3, KIDINS220, DOT1L, LMBR1L, AFDN, MEX3C, ADCY6, NUMA1, HDAC6, XPO1, SLC44A2, LRP6, NES, CDH24, MAGEC3,
C1QTNF6, RBM5, DDX5, WDR19, FOXN1, SF3B1, GXYLT1P2, GPATCH2L, WDR27, FDFT1, PLXNA3, PGAM4, EXOC7, PLCG1, NOTCH1, DBN1, NEO1, RPL39, EVC2, KIF26A, UBAP2L, CKAP5, PRRC2B, PRR14L, DNAJB7,
CAMSAP1, PI4KAP2, ATF6B, PLPPR3, POM121L7P, MCL1, RAI1, SELENON, MMP15, AC008746.5, GIGYF1, TRO, MATR3, COL2A1, EEF2, PPIEL, DPYSL5, STRN4, NUP188, GDAP1, RIMKLB, TET2, RFX3, THSD7A, EIF4EBP2,
STYXL2, MAZ, PGD, ERV3-1, GNG8, DDR1, MAPK15, GTF2I, SLC5A1, RP11-115P21.1, NNAT, MED12, BAG6, IGLON5, PLXNB2, RPL7, PCDHAC1, MEST, EIF1P5, TTYH3, GMIP, KDM1A, FAT4, CCT3, NKAIN1,
ZNF518A, OGA, SLC35E2B, LRRIQ4, SIN3A, TRRAP, ADGRL2, FNTA, LRRN1, NUP205, RPS2P5, STRIP1, AC096553.5, DOC2GP, MOV10, RGL2, GLYATL1P4, CHTF18, LINC02210, INTS3, PTPRG, SEMA5B, SRCAP, CRACD, ZNF417,
POLR2B, RAMACL, KDM5A, KANSL1, GCN1, BTAF1, AGO1, EPHB2, FUT3, SRIP2, KIRREL1, PRRC2A, UBR5, SLC25A36, GALR1, SPAG9, ANKLE1, CACHD1, MEGF6, ZMIZ1, AC002543.2, CACNG4, THRAP3, USP26, XPO7,
MAGED1, STARD9, SEMA6A, ZMYM2, TAS2R38, DVL3, CEP78, CYTH2, FOXM1, CTNNA1, NDOR1, RP11-1023L17.2, PLXNA1, ABCC4, ZSWIM4, CROCC, STX16-NPEPL1, SP3, UNC13B, GNG2, ACTG1, NSD1, GANAB, RP11-739N20.3, PXDN,
ENTHD1, RBM4, MED13L, TRMT44, GLG1, EEF1A1, SPG11, ZFYVE26, WDR86, NOTCH3, CCNT1, UBE4A, MYO9B, TNPO1, MKLN1, SPEN, NSD2, TET3, CSPG4P12, GSE1, CEP95, RP11-673C5.1, LRRC55, CCDC93, ZNF609
